PREB (prolactin regulatory element binding)
Homo sapiens, ChEA3 tissue library, innate immunity

Content: genes co-expressed with the factor in samples of this tissue

Co-expressed genes (300):
SCAMP3, ALG1, RCE1, SMUG1, FAM174C, SMIM7, BSG, UQCR10, NAXE, THAP7, BOLA2B, ANKRD39, ZHX1-C8orf76, CWC15, PCBD1, SLC35B1, SUMF2, TOR1A, ZBTB49, EMC7, ALDH4A1, PSMG2, PPIB, TMA16, DRG2,
VAMP3, RNF121, UBXN8, STRA13, MED31, LRPAP1, SDR39U1, NCBP2AS2, SIGLEC17P, ECHS1, AAMP, SNAPC5, HGH1, PPP1CA, RP11-1021N1.1, THAP4, MED8, LRRC47, CLYBL, CDK2AP2, ISCU, INTS15, AC018755.18, G6PC3, TNNI2,
CSTF1, RRAS, AC104532.2, SUGT1P3, ING2, HCG4P5, TMEM14B, HEATR3, SIGLEC7, VPS33B, XXBAC-BPG181M17.5, EPM2A, UBA3, RNASEL, POLDIP2, C15orf61, TMED4, RAB8A, SHLD3, SRD5A3, EDEM2, SLC35E4, GLYCTK, RPP14, ALDH1B1,
IMP3, HYAL2, SPATA20, ERG28, MAN2B2, NTNG1, HINT2, PDCD2L, ATG4C, INHCAP, CYB5R1, TMEM35B, C2orf69, SIGLEC11, IDNK, RPS19BP1, NUDT8, ABHD14A-ACY1, FKBP7, PPP2R1B, ATP6V1E1, FDX1, CCDC107, NOP16, STBD1,
PNPLA3, DEMA1, SETD9, ABHD16A, ANGEL1, GTF2H1, C19orf25, MS4A4A, HAGH, TXNDC12, AC027612.6, ERCC3, HMGN2P4, ADK, DUSP28, QPCT, UNC50, AP1S1, TOMM6, LSM4, COMMD2, IER3IP1, TXNDC9, SERGEF, TATDN1,
AIF1, MTCO1P15, DPCD, FKBP1C, MED29, LRRC37A5P, FDX2, COQ8B, DPP3, ZNF343, NPAT, GAPDHP61, LAIR1, PDLIM2, C9orf85, ARV1, DEPDC7, ZNF708, RARS1, IVNS1ABP, PIGBOS1, YKT6, TMEM42, PIGF, TAF12,
MAP10, RP11-613M10.9, SDF2, PSMD13, PMS2P4, IFI27L1, DPH3, LAMTOR1, TTI1, ACTR1B, OGFOD2, CCDC106, HSPA14, CCDC25, PSMD7, CRIPT, ZNF35, SDHA, STX16, ZNF43, MOK, TMEM143, ARMC6, ATG13, UBE2L5,
EGLN1P1, CDIP1, MESD, UTP3, PIP4P2, DHX37, TPCN2, MRS2, IGHMBP2, TIMM10B, PCGF1, PFDN2, LSM2, MYG1, LAPTM5, POLD4, TRMT112, CDA, HSD17B1, NSUN4, POLM, SCIMP, GOT2, LSM1, MRPL9,
CREG1, MAIP1, POMC, TSLIG2, GLB1, TMSB4XP4, AMDHD1, POLE4, ELOVL1, POLR2H, MTX1, HTR7P1, GOPC, TYROBP, PGA3, HAGHL, CNNM3, SSR4, MARK2, ELAC2, SCAP, PEMT, SLC39A9, CIB1, MMGT1,
HCFC1R1, HIBCH, HCCS, DCTPP1, GALK1, GPR108, AGTRAP, SELENOT, MRPL40, CTSA, MIPEPP3, MED18, DZANK1, SRPRA, MADCAM1, LACTB2, SAC3D1, CNIH3, PANK2, ARCN1, MTATP8P2, ARL16, CD300LF, CFAP68, SPIN2B,
NUDT22, POTEJ, RETSAT, IGFBP6, VSIG10L, TMBIM6, ZNF713, PMS1, ABCC6P1, C11orf24, PMVK, AC000367.1, SLC66A3, BOLA2, GPR143, ZMYND12, SNHG33, PNPO, SH3GL1, UFC1, IPO5P1, DNAJC17, GSTT1, CAMKK1, LPCAT4,
GON7, PIP5KL1, RAB14, WDFY1, KDSR, RSPH3, RPL23P2, TRAPPC5, MPC1, BAP1, MEI1, MBIP, CHIC2, PCTP, CCDC7, BCKDHA, ATP6V1F, MRPL37, TCEAL1, SH3RF2, PDK3, RP11-20I23.3, CTSV, FRAT2, HGSNAT
